ZNF142 (zinc finger protein 142)
Homo sapiens, ChEA3 tissue library, lymphatic

Content: genes co-expressed with the factor in samples of this tissue

Co-expressed genes (300):
ZNF687, SRCAP, ABCC10, GPATCH8, CLEC16A, ZNF592, ZSCAN25, SP2, SYNRG, CCDC97, TRIM62, DUSP18, GPR132, POM121C, MRTFA, ELF4, ADCY7, ARID1A, MAML1, HCFC1, NLRC3, DOCK2, CASP2, TGOLN2, MAU2,
MOB3A, CCDC88C, UBE3B, PHB1P9, HIF1AN, KDM2A, AKNA, ZKSCAN8, TAPBP, EPS15L1, UBIAD1, BAZ2A, MAST3, CRACR2A, SF3A1, GVINP1, IL16, DOCK8, AC093162.5, STK10, GTPBP1, ZNF317, PSD4, RBM14, PLEKHM1P1,
INPP5D, NUP210, POM121, MADD, ABHD15, BICRAL, PCIF1, RBL1, KCTD7, ALOX12, DPF2, HUWE1, DIDO1, SMG7, EMSY, DOCK10, PROSER1, CEP72, RASSF5, NCOA2, MAN2B2, SAP130, CH17-431G21.1, USP21, LBHD1,
TRAF3, GPR75, FGD3, TMC6, SLC9A8, ZNF827, ZNF384, SPDYE9, GPR174, GIT2, PTK2B, HECTD4, PCNX3, JAK3, ANKMY1, NSUN4, FNDC9, NAA40, PAG1, RP11-460E7.8, NME9, PHC3, CELF2, TEC, MYD88,
SUSD6, SF1, DTX2, VAMP1, TAF3, FLACC1, P2RY8, SLFN12L, IL2RG, POGK, WDFY2, KMT2A, USP4, SRRM2, CABIN1, TTC31, AC013264.1, DNAH1, HELZ, POLH, METTL22, LNPEP, SPDYE8, ZNF236, SLC37A1,
ARL17A, HLA-B, SLC4A5, CCDC142, NLRC5, ATF7IP, SIK3, KICS2, KRT8P33, NUP153, KIF21B, LAPTM5, NUP62, SLC25A44, SYNGR3, RNF4, ISG20L2, TRANK1, EXOG, NPIPB9, EP300, AC141586.5, GBF1, LINS1, TCAF2,
KMT2D, BMAL1, BORCS5, MARS2, RABL2B, GAREM2, POU6F2, USF3, KMT2E, TUBG1P, RP11-767N6.2, RNF213, RNF43, PRRC2C, C1orf174, CYTH1, ATF7IP2, RNF44, EYA3, TBC1D25, HLA-C, STAG3L3, NELFA, KANSL1, RGL4,
NCOA3, SMARCC2, RP11-244H3.4, SPDYE11, CDC42SE1, SETD1B, BCOR, SPDYE3, ZNF207, CORO2A, PHF8, ZNF655, ADAM8, ZNF646, POLR2A, RABL2A, ANKRD44, ZNF16, BTN2A1, UPK3BP1, VPS39, RAB39B, RPUSD3, ADAR, KLHL28,
CC2D1B, ZNF619, PTPRC, IL12RB1, POLR3E, RHBDF2, PLEKHM1, RAPGEF6, KCNAB2, RP11-927P21.7, NUTM2G, TAMM41, PI4KB, RFT1, DDHD1, FNBP1, SCAMP2, IKZF1, RAF1, IKBKE, PPIL2, BRD2, TRAF5, KDM4C, AMER3,
CREBBP, PIK3CD, AMPD3, RIPK3, DENND4B, RABGAP1L, ANKRD52, TSSK4, PRSS53, DCLRE1C, RFX7, TTC7A, MSH5, KANSL3, LPIN1, CYBC1, CD53, UNC13D, SLC44A2, ARHGAP30, RPAP1, UBAP1L, C5orf58, PACS1, RAC2,
DNHD1, ACP6, PTPN7, IRF9, TMEM63A, CASP8, DCAF5, SGSH, XRN1, ACD, WWP2, PORCN, RBL2, TRAF3IP3, ZNF497, PLCXD2, SP140L, NPAT, ANKHD1-EIF4EBP3, PARP11, SNRNP200, INTS4, HLA-A, AP1G2, MYO1G,
INPP5B, LATS1, ARHGEF6, PRPF8, EP400, ZNF671, SLC7A6, LRRTM4, FAM117B, FAM120B, DTX3L, TMEM229B, GALNS, SIDT1, DENND1C, SIN3A, ZCCHC2, AC011330.5, PIM2, DCAF4, TAPBPL, TTC22, SP100, NEMP2, ZNF527
